Organism: Mus musculus
Source: miEAA, miRTarBase mature

microRNAs (1):
- mmu-miR-17-5p

microRNA set: Cbx2
